# RHO GTPases Activate NADPH Oxidases

Organism: Homo sapiens
Source: miEAA, miRPathDB Reactome mature

microRNAs (9):
hsa-miR-574-3p hsa-miR-9-3p hsa-miR-550a-3p hsa-miR-1268b hsa-miR-585-3p hsa-miR-668-3p hsa-miR-6859-3p hsa-miR-1268a hsa-miR-3152-5p
